Organism: Danio rerio
Source: ZFIN single-gene phenotypes, by affected structure or process
Aspect: biological process

Genes whose perturbation gives this phenotype (58):
- camk2g1 (calcium/calmodulin dependent protein kinase II gamma 1): (disrupted) WT + MO1-camk2g1 ZDB-PUB-100719-59
- tead1a (TEA domain family member 1a): (process quality) AB/TU + MO2-tead1a ZDB-PUB-190913-12; (process quality) AB/TU + MO1-tead1a ZDB-PUB-190913-12
- klf8 (KLF transcription factor 8): (arrested) AB + MO2-klf8 ZDB-PUB-170720-15; (process quality) AB + MO2-klf8 ZDB-PUB-170720-15; (arrested) AB + MO1-klf8 ZDB-PUB-170720-15; 1 more
- cobl (cordon-bleu WH2 repeat protein): (process quality) f1Tg + MO1-cobl ZDB-PUB-101209-18; (process quality) f1Tg + MO1-cobl + MO2-cobl ZDB-PUB-101209-18
- hspb12 (heat shock protein, alpha-crystallin-related, b12): (process quality) WT + MO4-hspb12 ZDB-PUB-131119-28; (process quality) WT + MO3-hspb12 ZDB-PUB-131119-28
- dnmt3ba (DNA methyltransferase 3 beta, duplicate a): (process quality) dnmt3ba<mk26/mk26> ZDB-PUB-190913-12
- wwtr1 (WW domain containing transcription regulator 1): (process quality) AB/TU + MO1-wwtr1 ZDB-PUB-190913-12; (process quality) wwtr1<va4/va4> ZDB-PUB-190913-12; (process quality) AB/TU + MO3-wwtr1 ZDB-PUB-190913-12
- spaw (southpaw): (process quality) WT + MO3-spaw ZDB-PUB-130208-3; (process quality) WT + MO1-spaw ZDB-PUB-030425-22; (disrupted) spaw<t30973> (TU) ZDB-PUB-100730-1; 2 more
- enpp2 (ectonucleotide pyrophosphatase/phosphodiesterase 2): (disrupted) AB + MO5-enpp2 ZDB-PUB-121102-39
- tbx5a (T-box transcription factor 5a): (disrupted) WT + MO1-tbx5a ZDB-PUB-140513-92
- camk2a (calcium/calmodulin dependent protein kinase II alpha): (disrupted) WT + MO2-camk2a ZDB-PUB-100719-59
- celf1 (cugbp, Elav-like family member 1): (disrupted) WT + MO1-celf1 + MO2-celf1 ZDB-PUB-120822-15
- dand5 (DAN domain BMP antagonist family member 5): (process quality) dand5<a204/a204> (AB/TL) ZDB-PUB-181118-19; (decreased occurrence) dand5<a204/a204> (AB/TL) ZDB-PUB-181118-19
- prrx1a (paired related homeobox 1a): (process quality) AB + MO2-prrx1a ZDB-PUB-170908-5
- ntn1a (netrin 1a): (disrupted) WT + MO2-ntn1a ZDB-PUB-141030-1
- myo1d (myosin 1D): (decreased process quality) myo1d<nce16c/nce16c> ZDB-PUB-240804-1; (decreased process quality) myo1d<nce16b/nce16b> ZDB-PUB-240804-1
- vgll4l (vestigial like 4 like): (process quality) vgll4l<va1/va1> ZDB-PUB-190913-12; (process quality) AB/TU + MO3-vgll4l ZDB-PUB-190913-12; (process quality) AB/TU + MO4-vgll4l ZDB-PUB-190913-12
- bmpr1aa (bone morphogenetic protein receptor type 1Aa): (disrupted) bmpr1aa<hu4087/hu4087> ZDB-PUB-100730-1
- tead3a (TEA domain family member 3 a): (process quality) AB/TU + MO2-tead3a ZDB-PUB-190913-12; (process quality) AB/TU + MO3-tead3a ZDB-PUB-190913-12; (process quality) tead3a<sa14593/sa14593> ZDB-PUB-190913-12
- foxj1b (forkhead box J1b): (disrupted) TU + MO1-foxj1b ZDB-PUB-090319-5
- cxxc5a (CXXC finger protein 5a): (disrupted) hn1Tg + MO3-cxxc5a ZDB-PUB-160415-8
- dmrt2a (doublesex and mab-3 related transcription factor 2a): (disrupted) WT + MO3-dmrt2a ZDB-PUB-120822-15; (disrupted) WT + MO1-dmrt2a ZDB-PUB-120822-15; (disrupted) WT + MO1-dmrt2a + MO3-dmrt2a ZDB-PUB-120822-15
- camk2b2 (calcium/calmodulin dependent protein kinase II beta 2): (disrupted) WT + MO2-camk2b2 ZDB-PUB-100719-59
- fn1a (fibronectin 1a): (disrupted) fn1a<kt259/kt259> ZDB-PUB-130904-3; (disrupted) fn1a<kt259/kt259>; ko07Tg ZDB-PUB-130904-3
- unm_hu304: (disrupted) unm_hu304<hu304> ZDB-PUB-100730-1
- dnmt3bb.1 (DNA methyltransferase 3 beta, tandem duplicate b.1): (process quality) dnmt3bb.1<mk24/mk24> ZDB-PUB-190913-12; (disrupted) twu34Tg + MO1-dnmt3bb.1 ZDB-PUB-170909-7; (process quality) AB/TU + MO1-dnmt3bb.1 + MO2-dnmt3bb.1 ZDB-PUB-190913-12
- lft1 (lefty1): (process quality) lft1<a145/a145> (AB/TL) ZDB-PUB-181118-19; (decreased occurrence) lft1<a145/a145> (AB/TL) ZDB-PUB-181118-19
- foxh1 (forkhead box H1): (arrested) foxh1<pr1/pr1> ZDB-PUB-110609-58
- nkd2a (NKD inhibitor of WNT signaling pathway 2a): (disrupted) WT + MO2-nkd2a ZDB-PUB-101004-30
- fgfr2 (fibroblast growth factor receptor 2): (disrupted) cy1Tg + MO5-fgfr2 ZDB-PUB-110713-70
- ezh2 (enhancer of zeste 2 polycomb repressive complex 2 subunit): (decreased occurrence) ezh2<hu5670/hu5670>; twu34Tg ZDB-PUB-160506-10; (decreased occurrence) ezh2<hu5670/hu5670> ZDB-PUB-160506-10
- cdc14aa (cell division cycle 14Aa): (disrupted) AB + MO1-cdc14aa ZDB-PUB-121012-4; (disrupted) AB + MO2-cdc14aa ZDB-PUB-121012-4
- lpar3 (lysophosphatidic acid receptor 3): (disrupted) AB + MO2-lpar3 ZDB-PUB-121102-39
- hspb7 (heat shock protein family B (small) member 7): (process quality) WT + MO3-hspb7 ZDB-PUB-131119-28; (process quality) WT + MO3-hspb7 + MO4-hspb7 ZDB-PUB-131119-28; (disrupted) twu34Tg + MO1-hspb7 ZDB-PUB-130722-15; 1 more
- apc (APC regulator of WNT signaling pathway): (disrupted) apc<hu745/hu745> ZDB-PUB-090106-17
- adap2 (ArfGAP with dual PH domains 2): (disrupted) AB + MO1-adap2 ZDB-PUB-140513-180
- dnmt3bb.2 (DNA methyltransferase 3 beta, tandem duplicate b.2): (process quality) dnmt3bb.2<mk23/mk23> ZDB-PUB-190913-12; (process quality) AB/TU + MO1-dnmt3bb.2 + MO3-dnmt3bb.2 ZDB-PUB-190913-12
- foxj1a (forkhead box J1a): (disrupted) TU + MO3-foxj1a ZDB-PUB-090319-5
- unm_hu202: (disrupted) unm_hu202<hu202> ZDB-PUB-100730-1
- tbx5b (T-box transcription factor 5b): (disrupted) WT + MO1-tbx5b ZDB-PUB-140513-92
- has2 (hyaluronan synthase 2): (decreased process quality) twu34Tg + MO1-has2 ZDB-PUB-130405-5
- tbx1 (T-box transcription factor 1): (disrupted) tbx1<tm208/tm208> ZDB-PUB-130410-19
- cc2d1a (coiled-coil and C2 domain containing 1A): (disrupted) WT + TALEN1-cc2d1a ZDB-PUB-201120-142
- dnaaf1 (dynein axonemal assembly factor 1): (disrupted) WT + MO1-dnaaf1 ZDB-PUB-080915-18; (decreased process quality) dnaaf1<tm317b/tm317b> ZDB-PUB-240804-1
- nphp3 (nephronophthisis 3): (disrupted) WT + MO2-nphp3 ZDB-PUB-100518-7; (disrupted) WT + MO1-nphp3 ZDB-PUB-100518-7
- yap1 (Yes1 associated transcriptional regulator): (process quality) AB/TU + MO2-yap1 ZDB-PUB-190913-12; (process quality) yap1<va3/va3> ZDB-PUB-190913-12; (process quality) AB/TU + MO1-yap1 ZDB-PUB-190913-12
- furina (furin, paired basic amino acid cleaving enzyme a): (disrupted) furina<hu119/hu119> ZDB-PUB-100730-1; (process quality) furina<hu119/+>; furina<td204e/+> ZDB-PUB-150217-3
- mbd3b (methyl-CpG binding domain protein 3b): (process quality) AB/TU + MO3-mbd3b ZDB-PUB-190913-12
- vgll4b (vestigial-like family member 4b): (process quality) AB/TU + MO1-vgll4b ZDB-PUB-190913-12; (process quality) vgll4b<va2/va2> ZDB-PUB-190913-12; (process quality) AB/TU + MO2-vgll4b ZDB-PUB-190913-12
- cdc14b (cell division cycle 14B): (disrupted) AB + MO1-cdc14b ZDB-PUB-121012-4
- mbd3a (methyl-CpG binding domain protein 3a): (process quality) AB/TU + MO1-mbd3a ZDB-PUB-190913-12
- grem2b (gremlin 2, DAN family BMP antagonist b): (disrupted) AB/TL + MO3-grem2b ZDB-PUB-121214-8
- tdgf1 (teratocarcinoma-derived growth factor 1): (process quality) tdgf1<tz257/tz257> ZDB-PUB-130208-3
- vangl2 (VANGL planar cell polarity protein 2): (process quality) vangl2<m209/m209> ZDB-PUB-231011-53
- myo1g (myosin IG): (decreased process quality) myo1g<nce18b/nce18b> ZDB-PUB-240804-1
- nkd3 (NKD inhibitor of WNT signaling pathway 3): (disrupted) WT + MO1-nkd3 ZDB-PUB-101004-30
- nkd1 (NKD inhibitor of WNT signaling pathway 1): (disrupted) WT + MO3-nkd1 ZDB-PUB-101004-30
- dnmt1 (DNA methyltransferase 1): (disrupted) twu34Tg + MO4-dnmt1 ZDB-PUB-170909-7

Phenotype: heart jogging
The morphogenetic process in which the heart cone is displaced to the left with respect to the vector of the anterior-posterior axis.
Identifier: GO:0003146
Synonyms: cardiac jogging
Parent terms: is a embryonic heart tube morphogenesis; part of determination of heart left/right asymmetry
Child terms with annotated genes: cell migration involved in heart jogging (1)
